Organism: Pseudomonas aeruginosa PAO1
Source: Gene Ontology annotations
Aspect: molecular function
Evidence codes: IEA electronic annotation

Genes annotated directly (2):
- PA4430 (cytochrome b): enables, IEA
- PA4431 (iron-sulfur protein): enables, IEA

GO term: quinol-cytochrome-c reductase activity
Enables the transfer of a solute or solutes from one side of a membrane to the other according to the reaction: a quinol + 2 Fe(III)-cytochrome c = a quinone + 2 Fe(II)-cytochrome c + 2 H+(out).
Identifier: GO:0008121
Parent terms: is a electron transfer activity; is a proton transmembrane transporter activity; is a oxidoreduction-driven active transmembrane transporter activity; is a oxidoreductase activity, acting on diphenols and related substances as donors; is a active monoatomic ion transmembrane transporter activity
